Organism: Homo sapiens
Source: Harmonizome dataset HMDB Metabolites of Enzymes
Set type: metabolite
Association: protein-metabolite associations by manual literature curation
Measurement: association by literature curation

Genes (34):
- APOA1 (apolipoprotein A1)
- APOA4 (apolipoprotein A4)
- APOA5 (apolipoprotein A5)
- APOB (apolipoprotein B)
- APOC3 (apolipoprotein C3)
- APOE (apolipoprotein E)
- CD36 (CD36 molecule (CD36 blood group))
- CEL (carboxyl ester lipase)
- CES1 (carboxylesterase 1)
- CETP (cholesteryl ester transfer protein)
- CPT1A (carnitine palmitoyltransferase 1A)
- CPT1B (carnitine palmitoyltransferase 1B)
- CPT2 (carnitine palmitoyltransferase 2)
- DGAT1 (diacylglycerol O-acyltransferase 1)
- DGAT2 (diacylglycerol O-acyltransferase 2)
- LIPA (lipase A, lysosomal acid type)
- LIPC (lipase C, hepatic type)
- LIPE (lipase E, hormone sensitive type)
- LIPF (lipase F, gastric type)
- LIPG (lipase G, endothelial type)
- LPL (lipoprotein lipase)
- MGLL (monoglyceride lipase)
- MOGAT1 (monoacylglycerol O-acyltransferase 1)
- MOGAT2 (monoacylglycerol O-acyltransferase 2)
- MOGAT3 (monoacylglycerol O-acyltransferase 3)
- MTTP (microsomal triglyceride transfer protein)
- P4HB (prolyl 4-hydroxylase subunit beta)
- PLB1 (phospholipase B1)
- PNLIP (pancreatic lipase)
- PNLIPRP1 (pancreatic lipase related protein 1)
- PNLIPRP2 (pancreatic lipase related protein 2 (gene/pseudogene))
- PNPLA3 (patatin like domain 3, 1-acylglycerol-3-phosphate O-acyltransferase)
- PNPLA4 (patatin like domain 4, phospholipase and triacylglycerol lipase)
- SLC27A1 (solute carrier family 27 member 1)

Set: TG(15:0/20:4(8Z,11Z,14Z,17Z)/20:2n6)
Link: http://www.hmdb.ca/metabolites/HMDB43701
